microRNA set: cellular response to granulocyte macrophage colony-stimulating factor stimulus
Species: Homo sapiens
Database: miEAA, miRPathDB GO Biological process mature

microRNAs (8):
- hsa-miR-378a-3p
- hsa-miR-196b-5p
- hsa-miR-3191-5p
- hsa-miR-494-3p
- hsa-miR-19a-3p
- hsa-miR-326
- hsa-miR-451a
- hsa-miR-143-3p
